GO term: development of primary male sexual characteristics
Species: Mus musculus
Database: Gene Ontology annotations
Description: The process whose specific outcome is the progression of the primary male sexual characteristics over time, from their formation to the mature structures. The primary male sexual characteristics are the testes, and they develop in response to sex hormone secretion.
Identifier: GO:0046546
Parent terms: is a development of primary sexual characteristics; part of male sex differentiation
Child terms with annotated genes: male gonad development (171)
Aspect: biological process
Evidence codes: IBA biological aspect of ancestor; IGI genetic interaction; IMP mutant phenotype

Genes annotated directly (5):
- Amh (anti-Mullerian hormone): involved in, IBA
- Lhfpl2 (lipoma HMGIC fusion partner-like 2): involved in, IMP PMID:26964900
- Sfrp1 (secreted frizzled-related protein 1): acts upstream of or within, IGI with Sfrp2 PMID:19100252
- Sfrp2 (secreted frizzled-related protein 2): acts upstream of or within, IGI with Sfrp1 PMID:19100252
- Wnt5a (WNT family member 5A): acts upstream of or within, IMP PMID:19100252

Further genes annotated to more specific terms (167):
Ace, Acvr2a, Adam18, Adam1a, Adam1b, Adam2, Adam20, Adam21, Adam24, Adam25, Adam26a, Adam26b, Adam29, Adam3, Adam32, Adam34l, Adam39, Adam5, Adam6b, Adgrg1, Adrm1, Ago4, Ahsg, Akap9, Amhr2,
Ar, Arid4a, Arid4b, Arid5b, Aspm, Atn1, Atrx, Axdnd1, Bax, Bcl2, Bcl2l1, Bcl2l11, Bcl2l2, Bik, Bok, Brip1, Cbl, Ccnd1, Ccno, Cd2ap, Cited2, Col9a3, Crkl, Csmd1, Cst3,
Ctnna1, Ctsl, Dhh, Dmrt1, Dnaaf11, Dnaaf3, Eif2s2, Ercc1, Esr1, Esr2, Fanca, Fance, Fer, Fgf9, Flna, Fndc3a, Fshb, Fshr, Gata1, Gata3, Gata4, Gata6, Gfra1, Gja1, Gm17266,
Gmnc, Hmga2, Hmgb2, Hoxa10, Hoxa11, Hoxa9, Hsd17b4, Icam1, Ing2, Inha, Inhba, Inhbb, Insl3, Insl6, Insr, Jmjd1c, Kdm5a, Kdr, Kif18a, Kit, Kitl, Klhl10, Lhcgr, Lhx9, Lrp2,
Mamld1, Map7, Mcidas, Mettl13, Mmp14, Msh2, Ncoa1, Nhlh2, Nkx2-1, Nkx3-1, Nr0b1, Nr3c1, Nr5a1, Nr5a2, Ntrk1, Nup210l, Nupr1, Odad3, Patz1, Pdgfra, Plekha1, Prdx4, Prps1, Rab13, Rad21l,
Rara, Rbp4, Rec8, Ren1, Rhobtb3, Rnase10, Rxfp2, Safb2, Scaper, Scx, Sf1, Sgms1, Sgpl1, Six4, Smad4, Sox3, Sox8, Sox9, Spata2, Spink2, Srd5a1, Srd5a2, Sry, Star, Tbc1d20,
Tcf21, Tesc, Tex11, Tex19.1, Tex19.2, Tfap2c, Tgfb2, Tgfbr1, Tlr9, Tmf1, Tsx, Ubb, Wdr48, Wnt2b, Wnt4, Wt1, Ybx3
